abnormal suckling behavior
Mus musculus, Mouse Genome Informatics, Mammalian Phenotype annotations of single-gene genotypes

reduced ability or inability to exert suction by the mouth, or atypical suckling pattern

Identifier: MP:0001436
Synonyms: abnormal sucking behavior; abnormal sucking behaviour; abnormal suckling behaviour
Parent terms: is a abnormal eating behavior
Child terms with annotated genes: no swallowing reflex (4); abnormal suckling reflex (19)

Genes whose perturbation gives this phenotype (98):
- anx (anorexia): anx/anx PMID:6595305
- Araf (Araf proto-oncogene, serine/threonine kinase): Araf<tm1Mmc>/Araf<tm1Mmc> PMID:8805280; Araf<tm1Mmc>/Y PMID:8805280
- Bcl11b (B cell leukemia/lymphoma 11B): Bcl11b<tm1.2Leid>/Bcl11b<tm1.2Leid> PMID:19092943
- Bin1 (bridging integrator 1): Bin1<tm1Gcp>/Bin1<tm1Gcp> PMID:12773571
- Cask (calcium/calmodulin dependent serine protein kinase): Cask<Tg(Bnlf1)1Wln>/Y PMID:8494785
- Cdkn1c (cyclin dependent kinase inhibitor 1C): Cdkn1c<tm1Bbd>/Cdkn1c<tm1Bbd> PMID:9136926; Cdkn1c<tm1Bbd>/Cdkn1c<+> PMID:9136926
- Cfl2 (cofilin 2, muscle): Cfl2<tm1.1Itl>/Cfl2<tm1.1Itl> PMID:22343409
- Chrna7 (cholinergic receptor, nicotinic, alpha polypeptide 7): Chrna7<tm2Bay>/Chrna7<tm2Bay> PMID:10800961
- Chrng (cholinergic receptor, nicotinic, gamma polypeptide): Chrng<tm1Mtak>/Chrng<tm1Mtak> PMID:12101101
- Copb2 (COPI coat complex subunit beta 2): Copb2<em1Rstot>/Copb2<em2Rstot> PMID:29036432
- Cpeb4 (cytoplasmic polyadenylation element binding protein 4): Cpeb4<tm1a(EUCOMM)Wtsi>/Cpeb4<tm1a(EUCOMM)Wtsi> PMID:27381259
- Crlf1 (cytokine receptor-like factor 1): Crlf1<tm1Wsa>/Crlf1<tm1Wsa> PMID:10359701
- Cys1 (cystin 1): Cys1<cpk>/Cys1<cpk> PMID:4032601
- Dach1 (dachshund family transcription factor 1): Dach1<tm1Mrd>/Dach1<tm1Mrd> PMID:11238885
- Dcc (DCC netrin 1 receptor): Dcc<tm1Wbg>/Dcc<tm1Wbg> PMID:9126737
- Del(7Ube3a-Snrpn)1Alb: Del(7Ube3a-Snrpn)1Alb/+ PMID:10400982
- Dgat2 (diacylglycerol O-acyltransferase 2): Dgat2<tm1Far>/Dgat2<tm1Far> PMID:14668353
- Dhcr7 (7-dehydrocholesterol reductase): Dhcr7<tm1Fdp>/Dhcr7<tm1Fdp> PMID:11230174
- Dlx2 (distal-less homeobox 2): Dlx2<tm1Jlr>/Dlx2<tm1Jlr> PMID:7590232; Dlx2<tm1Fsh>/Dlx2<tm1Fsh> PMID:12902388
- Dlx5 (distal-less homeobox 5): Dlx5<tm1Levi>/Dlx5<tm1Levi> PMID:10433909
- Dnm1 (dynamin 1): Dnm1<tm1Pdc>/Dnm1<tm1Pdc> PMID:17463283
- Dpp9 (dipeptidylpeptidase 9): Dpp9<tm1.1Npa>/Dpp9<tm1.1Npa> PMID:28887018
- Ehmt1 (euchromatic histone methyltransferase 1): Ehmt1<tm1Bzhu>/Ehmt1<tm1Bzhu> PMID:25637356
- Eif2s1 (eukaryotic translation initiation factor 2, subunit 1 alpha): Eif2s1<tm1Rjk>/Eif2s1<tm1Rjk> PMID:11430820
- Elp1 (elongator complex protein 1): Elp1<tm1.2Id>/Elp1<tm1.2Id> PMID:22922231; Elp1<tm1.1Id>/Elp1<tm1.2Id> PMID:22922231
- En1 (engrailed 1): En1<tm1Alj>/En1<tm1Alj> PMID:7925010
- Fgf9 (fibroblast growth factor 9): Fgf9<tm1Zgwg>/Fgf9<tm1Zgwg> PMID:28169396
- Fkbp8 (FK506 binding protein 8): Fkbp8<tm1Kei>/Fkbp8<tm1Kei> PMID:18459960
- Foxf2 (forkhead box F2): Foxf2<tm1Miu>/Foxf2<tm1Miu> PMID:12812790
- Fus (fused in sarcoma): Fus<Gt(U3NeoSV1)HO14Ggh>/Fus<Gt(U3NeoSV1)HO14Ggh> PMID:10655065
- Fyn (Fyn proto-oncogene, Src family tyrosine kinase): Fyn<tm1Yik>/Fyn<tm1Yik> PMID:8264796
- Gad1 (glutamate decarboxylase 1): Gad1<tm1Mrc>/Gad1<tm1Mrc> PMID:9326630
- Gja1 (gap junction protein, alpha 1): Gja1<tm1Kdr>/Gja1<tm1Kdr> PMID:9109444
- Gk (glycerol kinase): Gk<tm1Wjc>/Y PMID:16105550
- Gnal (guanine nucleotide binding protein, alpha stimulating, olfactory type): Gnal<tm1Rax>/Gnal<tm1Rax> PMID:9459443
- Gnas (GNAS complex locus): Gnas<tm1Kel>/Gnas<+> PMID:15273686
- Gnasas1 (GNAS antisense RNA 1): Gnasas1<tm1Jop>/Gnasas1<+> PMID:16462745
- Gnb1 (guanine nucleotide binding protein (G protein), beta 1): Gnb1<Gt(prvSStrap)4B8Yiw>/Gnb1<Gt(prvSStrap)4B8Yiw> PMID:20186915
- Gphn (gephyrin): Gphn<tm1Jrs>/Gphn<tm1Jrs> PMID:9812897
- Grid2 (glutamate receptor, ionotropic, delta 2): Grid2<Lc>/Grid2<Lc> PMID:9065501
- Grin1 (glutamate receptor, ionotropic, NMDA1 (zeta 1)): Grin1<tm1Stl>/Grin1<tm1Stl> PMID:8313466; Grin1<tm1Nak>/Grin1<tm1Nak> PMID:8713451
- Grin2b (glutamate receptor, ionotropic, NMDA2B (epsilon 2)): Grin2b<tm1.1(Grin2a)Bjha>/Grin2b<tm1.1(Grin2a)Bjha> PMID:22153375
- Gsc (goosecoid homeobox): Gsc<tm1Bhr>/Gsc<tm1Bhr> PMID:7555726
- Gtf2a1 (general transcription factor II A, 1): Gtf2a1<tm1.1Jjdh>/Gtf2a1<tm1.1Jjdh> PMID:24176642
- Hand2 (heart and neural crest derivatives expressed 2): Hand2<tm1Cse>/Hand2<tm1Dsr> PMID:17531968; Hand2<tm1Majh>/Hand2<tm1Majh> PMID:18501887
- Hap1 (huntingtin-associated protein 1): Hap1<tm1Id>/Hap1<tm1Id> PMID:15496430; Hap1<tm1Id>/Hap1<tm2Id> PMID:15496430; Hap1<tm2Id>/Hap1<tm2Id> PMID:15496430
- Helt (helt bHLH transcription factor): Helt<tm1Wrst>/Helt<tm1Wrst> PMID:16968817
- Hoxa2 (homeobox A2): Hoxa2<tm1Ipc>/Hoxa2<tm1Ipc> PMID:7903601; Hoxa2<tm1Mrc>/Hoxa2<tm1Mrc> PMID:10529419
- Hsd11b2 (hydroxysteroid 11-beta dehydrogenase 2): Hsd11b2<tm1Yko>/Hsd11b2<tm1Yko> PMID:10074485
- Ilf3 (interleukin enhancer binding factor 3): Ilf3<tm1Pnk>/Ilf3<tm1Pnk> PMID:15746098
- Jak1 (Janus kinase 1): Jak1<tm1Rds>/Jak1<tm1Rds> PMID:9590172
- Kcnj2 (potassium inwardly-rectifying channel, subfamily J, member 2): Kcnj2<tm1Swz>/Kcnj2<tm1Swz> PMID:10904001
- Kif2a (kinesin family member 2A): Kif2a<tm1Noh>/Kif2a<tm1Noh> PMID:12887924
- Klf4 (Kruppel-like transcription factor 4 (gut)): Klf4<tm1Efu>/Klf4<tm1Efu> PMID:10431239
- Lgr5 (leucine rich repeat containing G protein coupled receptor 5): Lgr5<tm1Ah>/Lgr5<tm1Ah> PMID:15509778; Lgr5<tm1Ah>/Lgr5<tm1Ah> PMID:17934449
- Lmna (lamin A): Lmna<Gt(S7-1F1)Sor>/Lmna<Gt(S7-1F1)Sor> PMID:21818413
- Lmx1b (LIM homeobox transcription factor 1 beta): Lmx1b<tm1Rjo>/Lmx1b<tm1Rjo> PMID:9590288
- Lox (lysyl oxidase): Lox<tm1Soin>/Lox<tm1Soin> PMID:12417550
- Lpar1 (lysophosphatidic acid receptor 1): Lpar1<tm1Jch>/Lpar1<tm1Jch> PMID:11087877
- Magel2 (MAGE family member L2): Magel2<tm1.1Mus>/Magel2<+> PMID:20876615
- Marcks (myristoylated alanine rich protein kinase C substrate): Marcks<tm1Pjb>/Marcks<tm1Pjb> PMID:7862670
- Mirc36: Mirc36<tm1.1Jcav>/Mirc36<+> PMID:25124681
- Mmut (methylmalonyl-Coenzyme A mutase): Mmut<tm1Pai>/Mmut<tm1Pai> PMID:14555645
- Mn1 (Mn1 proto-oncogene, transcriptional regulator): Mn1<tm1Ecz>/Mn1<tm1Ecz> PMID:15870292
- Myh10 (myosin, heavy polypeptide 10, non-muscle): Myh10<tm2Rsad>/Myh10<tm2Rsad> PMID:9356462
- Neb (nebulin): Neb<tm1(cre)Chen>/Neb<tm1(cre)Chen> PMID:16769824
- Neurog1 (neurogenin 1): Neurog1<tm1And>/Neurog1<tm1And> PMID:9539122
- Neurog2 (neurogenin 2): Neurog2<tm1Fgu>/Neurog2<tm1Fgu> PMID:9539123
- Nr4a2 (nuclear receptor subfamily 4, group A, member 2): Nr4a2<tm1Omc>/Nr4a2<tm1Omc> PMID:10506516; Nr4a2<tm1Tpe>/Nr4a2<tm1Tpe> PMID:9092472
- Ntf3 (neurotrophin 3): Ntf3<tm1Tojo>/Ntf3<tm1Tojo> PMID:7712171
- Pex11b (peroxisomal biogenesis factor 11 beta): Pex11b<tm1Sjg>/Pex11b<tm1Sjg> PMID:12024045
- Phf21a (PHD finger protein 21A): Phf21a<tm1Tba>/Phf21a<tm1Tba> PMID:16684532
- Pou2f2 (POU domain, class 2, transcription factor 2): Pou2f2<tm1Bal>/Pou2f2<tm1Bal> PMID:8096198
- Ppme1 (protein phosphatase methylesterase 1): Ppme1<tm1Crv>/Ppme1<tm1Crv> PMID:18596935
- Ppp1r15b (protein phosphatase 1, regulatory subunit 15B): Ppp1r15b<tm1Dron>/Ppp1r15b<tm1Dron> PMID:19181853
- Proc (protein C): Proc<tm1Fjc>/Proc<tm1Fjc> PMID:9788960
- Prox1 (prospero homeobox 1): Prox1<tm1Gco>/Prox1<+> PMID:16170315
- Reg2 (regenerating islet-derived 2): Reg2<tm1Lchr>/Reg2<tm1Lchr> PMID:18678917
- Rln1 (relaxin 1): Rln1<tm1Wint>/Rln1<tm1Wint> PMID:9886856
- Sall1 (spalt like transcription factor 1): Sall1<tm1Ryn>/Sall1<tm1Ryn> PMID:11688560; Sall1<tm2Ryn>/Sall1<tm2Ryn> PMID:11688560
- Sall3 (spalt like transcription factor 3): Sall3<tm1Apm>/Sall3<tm1Apm> PMID:15282310
- Sec23b (SEC23 homolog B, COPII coat complex component): Sec23b<Gt(AD0407)Wtsi>/Sec23b<Gt(AD0407)Wtsi> PMID:22745161
- Slc27a4 (solute carrier family 27 (fatty acid transporter), member 4): Slc27a4<tm1Wsr>/Slc27a4<tm1Wsr> PMID:12821645; Slc27a4<tm1.1Wsr>/Slc27a4<tm1.1Wsr> PMID:12821645
- Slc6a9 (solute carrier family 6 (neurotransmitter transporter, glycine), member 9): Slc6a9<tm1Betz>/Slc6a9<tm1Betz> PMID:14622582
- Snrpn (small nuclear ribonucleoprotein N): Snrpn<tm2Cbr>/Snrpn<+> PMID:9590284
- Spag17 (sperm associated antigen 17): Spag17<tm1d(KOMP)Wtsi>/Spag17<tm1d(KOMP)Wtsi> PMID:23418344
- Strada (STE20-related kinase adaptor alpha): Strada<em1Pbcr>/Strada<em1Pbcr> PMID:32457579
- Syngap1 (synaptic Ras GTPase activating protein 1 homolog (rat)): Syngap1<tm1Rlh>/Syngap1<tm1Rlh> PMID:12598599
- Syt1 (synaptotagmin I): Syt1<tm1Sud>/Syt1<tm1Sud> PMID:7954835
- Tasp1 (taspase, threonine aspartase 1): Tasp1<tm1.1Jjdh>/Tasp1<tm1.1Jjdh> PMID:16951254
- Tgfb3 (transforming growth factor, beta 3): Tgfb3<tm1Jhg>/Tgfb3<tm1Jhg> PMID:7493022; Tgfb3<tm2(Tgfb1)Vk>/Tgfb3<tm2(Tgfb1)Vk> PMID:17967447
- Tgm1 (transglutaminase 1, K polypeptide): Tgm1<tm1Kfyn>/Tgm1<tm1Kfyn> PMID:9448282
- Tor1a (torsin family 1, member A (torsin A)): Tor1a<tm1Wtd>/Tor1a<tm1Wtd> PMID:16364897; Tor1a<tm2Wtd>/Tor1a<tm2Wtd> PMID:16364897
- Ubr3 (ubiquitin protein ligase E3 component n-recognin 3): Ubr3<tm1Ytkw>/Ubr3<tm1Ytkw> PMID:17462990
- Ugt1a2 (UDP glucuronosyltransferase 1 family, polypeptide A2): Ugt1<tm1.1Afmu>/Ugt1<tm1.1Afmu> PMID:22094718
- Zdhhc16 (zinc finger, DHHC domain containing 16): Zdhhc16<tm1Goff>/Zdhhc16<tm1Goff> PMID:26644582
- Zeb1 (zinc finger E-box binding homeobox 1): Zeb1<Tw>/Zeb1<Tw> PMID:13539273
- Zic1 (zinc finger protein of the cerebellum 1): Zic1<tm1Jaru>/Zic1<tm1Jaru> PMID:9412507

Further genes annotated to more specific terms (16):
- Pts (6-pyruvoyl-tetrahydropterin synthase)
- Cntfr (ciliary neurotrophic factor receptor)
- Ntrk2 (neurotrophic tyrosine kinase, receptor, type 2)
- Abca12 (ATP-binding cassette, sub-family A member 12)
- Dync1h1 (dynein cytoplasmic 1 heavy chain 1)
- Rnd3 (Rho family GTPase 3)
- Clcf1 (cardiotrophin-like cytokine factor 1)
- Inhba (inhibin beta-A)
- Adnp (activity-dependent neuroprotective protein)
- Shank3 (SH3 and multiple ankyrin repeat domains 3)
- Nr2f1 (nuclear receptor subfamily 2, group F, member 1)
- Pou4f1 (POU domain, class 4, transcription factor 1)
- Kcnj13 (potassium inwardly-rectifying channel, subfamily J, member 13)
- Igf2r (insulin-like growth factor 2 receptor)
- Cdk5 (cyclin dependent kinase 5)
- Mapk6 (mitogen-activated protein kinase 6)
